TMEM45B (Homo sapiens): relations recorded in curated interaction databases

TMEM45B interacts with ANKRD46 (IntAct/BioGRID) [PMID 32296183]; APOD (IntAct/BioGRID) [PMID 32296183]; APOL2 (IntAct/BioGRID) [PMID 32296183]; AQP1 (IntAct/BioGRID) [PMID 32296183]; BMP10 (IntAct/BioGRID) [PMID 32296183]; C3orf52 (IntAct/BioGRID) [PMID 32296183]; C4orf3 (IntAct/BioGRID) [PMID 32296183]; CACNG1 (IntAct/BioGRID) [PMID 32296183]; CDS2 (IntAct/BioGRID) [PMID 32296183]; CYB561D2 (IntAct/BioGRID) [PMID 32296183]; DOLK (IntAct/BioGRID) [PMID 32296183]; EPN1 (BioGRID) [PMID 33961781]; ERP27 (BioGRID) [PMID 33961781]; FAM3C (IntAct/BioGRID) [PMID 32296183]; FKBP8 (IntAct/BioGRID) [PMID 32296183]; GIMAP1 (IntAct/BioGRID) [PMID 32296183]; INSIG2 (IntAct/BioGRID) [PMID 32296183]; LAT (IntAct/BioGRID) [PMID 32296183]; METTL18 (BioGRID) [PMID 33961781]; NSG1 (IntAct/BioGRID) [PMID 32296183]; PLN (IntAct/BioGRID) [PMID 32296183]; PLP1 (IntAct/BioGRID) [PMID 32296183]; PLPP4 (IntAct/BioGRID) [PMID 32296183]; SEC22A (IntAct/BioGRID) [PMID 32296183]; SEC23A (IntAct/BioGRID) [PMID 32296183].
TMEM45B interacts with SMAGP (IntAct/BioGRID) [PMID 32296183]; SMAP2 (BioGRID) [PMID 33961781]; SMIM1 (IntAct/BioGRID) [PMID 32296183]; SNORC (IntAct/BioGRID) [PMID 32296183]; SYNGR1 (IntAct/BioGRID) [PMID 32296183]; TINAG (IntAct/BioGRID) [PMID 21988832]; TMEM128 (IntAct/BioGRID) [PMID 32296183]; TMEM218 (IntAct/BioGRID) [PMID 32296183]; TMEM229B (IntAct/BioGRID) [PMID 32296183]; TMEM243 (IntAct/BioGRID) [PMID 32296183]; TMEM254 (IntAct/BioGRID) [PMID 32296183]; TMEM60 (IntAct/BioGRID) [PMID 32296183]; TMEM97 (IntAct/BioGRID) [PMID 32296183]; TNFRSF10C (IntAct/BioGRID) [PMID 32296183]; TREX1 (IntAct/BioGRID) [PMID 32296183]; TSPAN33 (IntAct/BioGRID) [PMID 32296183]; UBE2G2 (IntAct/BioGRID) [PMID 21988832]; UPK1B (IntAct/BioGRID) [PMID 32296183]; VAMP5 (IntAct/BioGRID) [PMID 32296183]; VKORC1 (BioGRID) [PMID 21103663].